# daf-16 (Forkhead box protein O) (part 2 of 6)

Organism: Caenorhabditis elegans
Source: TF2DNA, genes with a predicted binding site upstream

Predicted targets, continued:
srg-48, rsp-1, kcc-3, alh-4, col-10, his-30, F56F10.2, ZK686.3, ZC196.2, nex-4, Y53F4B.36, T27A1.3, sago-1, srw-84, xbx-9, msp-10, msp-31, Y53F4B.62, srlf-9, srj-44, C27B7.9, fbxa-77, F39C12.1, pld-1, ZK856.4,
F46A8.6, T13C5.2, gtnt-12, ZC487.3, T14G12.6, F13H8.6, chil-7, F10A3.4, ttr-43, nssp-84, ZK892.3, lelo-3, srh-204, pugs-2, C05C12.4, Y73C8B.5, daao-1, tofu-1, try-12, R07E5.15, Y11D7A.8, asp-6, gem-4, F58B3.6, C50H11.17,
nlp-51, myrf-1, Y36E3A.2, spin-1, K07D4.5, C33A12.19, Y82E9BR.14, nssp-51, B0563.1, fbxc-3, slc-46A, hpo-11, T02G5.7, T07H3.8, F45H10.5, pcrg-1, C04B4.1, C34B2.3, noca-2, Y48B6A.10, nmy-1, dbd-16, ucr-11, let-630, K08E4.8,
gst-36, nas-39, R04D3.3, C02G6.3, hsp-12.2, ZK813.1, trpp-6, ZK512.10, mus-101, W09C3.1, pgp-13, rgs-7, Y53F4B.5, Y9C2UA.1, irld-9, polg-1, lron-12, col-150, nadk-2, dyci-1, fbxa-82, srh-37, srt-69, Y55F3C.9, C18H2.4,
M02B7.2, F36D3.4, dcn-1, cyp-13A8, B0024.11, K07H8.5, R10D12.15, F20D12.7, clk-1, E03H12.7, T02G6.3, cest-25, K11D12.6, F22E5.2, srh-36, F49D11.4, C10G11.10, cka-2, W08E12.4, scpr-1, msd-3, sulp-8, nssp-43, ngn-1, ZC317.1,
F25G6.8, str-134, hpo-32, str-67, H04D03.6, atg-2, F25A2.1, T22C1.5, fat-5, kcnl-3, srw-96, F41E6.5, ctl-3, F59D12.3, sld-2, gei-3, ncx-2, F59B10.6, mfsd-6, ces-2, suca-1, Y58A7A.5, W09C2.10, vha-18, Y113G7B.15,
math-26, daf-8, F21C3.6, F39E9.7, wip-1, sdz-9, C18E3.4, acs-20, tmbi-4, K09F6.11, clec-194, VZK822L.2, spig-20, mltn-4, clec-167, F56D5.5, eri-6, alg-2, C39B10.1, sek-5, atg-7, CE7X_3.2, frpr-19, Y116F11B.8, F36H12.4,
dep-1, K02H11.9, tspo-1, srh-1, swan-2, F53B1.3, gcy-22, str-175, ncs-7, npr-25, lact-2, sacm-1L, T17H7.7, ZK1240.4, thn-3, ubc-12, npr-8, Y110A7A.21, gsto-1, acl-2, str-158, Y55B1BR.6, gen-1, oac-23, Y23H5B.8,
bltp-3B, F40A3.4, srx-97, hrg-11.3, T26E3.6, trm-2A, F58F12.3, Y23B4A.1, trap-2, srh-74, bus-1, AC7.3, rsp-2, M02B1.4, Y35H6.3, K01A12.4, tnt-4, ttr-36, rer-1, T08G5.15, pcs-1, srd-69, der-2, Y50D7A.11, cutl-11,
C05B5.2, sto-2, cdf-1, ddx-27, K09H11.4, nduf-9, elpc-4, txdc-12.2, rpc-2, srh-287, Y94H6A.7, W02B12.13, arrd-12, srx-31, rme-8, tin-9.1, cha-1, Y22D7AL.10, mig-5, srh-92, mob-4, uncp-18, Y23H5B.12, srh-297, F46F2.3,
spe-42, F12E12.12, F42D1.4, garr-1, T10C6.6, C17C3.9, Y41C4A.12, F53A9.1, T06G6.8, npp-18, skr-9, H16D19.3, cest-28, R09H10.7, R07A4.2, C28D4.10, srsx-37, cup-16, C41D7.1, F53A2.9, F09E5.12, clec-40, fbxb-83, Y24F12A.1, F11A5.6,
dat-1, nhr-59, osgn-1, ekl-5, Y38F1A.7, homt-1, riok-2, glb-21, C06A6.7, F14H3.12, snpc-1.1, ddx-17, ent-2, C46H3.2, T04C12.9, F02C12.2, zip-5, Y17G9B.11, M01G4.1, ZC13.1, ZK899.6, srd-29, T09B4.2, W03D8.5, gegf-1,
ttr-18, pgp-11, frm-1, guk-1, C46F11.4, Y38E10A.28, T10B5.7, F58H1.8, F58E6.6, ZC13.10, srh-137, T13F3.8, tpp-2, col-114, Y82E9BR.22, btb-1, asp-2, ZK84.5, D1053.3, srsx-19, B0554.5, otub-1, B0207.1, acsd-1, C06E2.5,
C17C3.1, ttr-25, C25A1.15, tag-267, F55F8.3, spe-48, Y34F4.3, grl-26, eif-3.B, C09G4.4, Y48G1A.2, srx-7, ztf-14, clec-6, chil-24, sel-7, ZK1055.6, edc-3, cutl-29, picd-1, F26F2.10, vps-13D, pugs-1, F54F7.10, kqt-1,
abhd-3.2, efl-3, Y43F8B.22, Y73B3B.3, F17B5.8, B0495.7, sep-1, ZK354.6, immp-1, dnj-26, cbs-2, srg-16, spc-2, Y45G12B.2, sfxn-5, F28H6.8, sftb-2, lsy-2, srd-30, srh-30, Y106G6D.1, F54H12.4, capg-2, clec-211, W07E11.1,
dad-1, Y105C5A.1270, mpz-4, tmem-138, fubl-2, H14E04.4, cyp-33E2, pei-1, unc-41, lron-4, C38C3.3, Y65A5A.24, cnt-2, W03D8.10, rfc-4, F38B7.10, F53F4.12, pars-1, ZK1307.2, F42F12.4, F55D12.5, T13C5.3, srz-28, tag-115, cpt-3,
B0393.4, srw-136, T11G6.2, ZK1248.19, F15H10.5, hsf-1, M03F8.7, magu-4, did-2, ostf-4, mtpn-1, dhrs-4, rpl-28, thoc-3, Y38H6C.25, Y54G2A.19, C30G4.4, spl-2, egg-3, ugt-29, unc-58, sra-32, tag-52, sptf-1, C53B4.2,
T19A6.4, C04E12.2, ltah-1.2, rpa-2, F11D5.6, T22G5.3, W06A11.4, F18C5.10, thk-1, erl-1, twk-49, unc-101, C50D2.2, Y105E8A.14, K08D8.11, mks-3, ZK688.9, C17F4.8, fbxa-209, srx-56, T13F2.4, K03H6.4, ifbp-1, srh-215, srh-123,
rol-3, npr-40, E02H9.7, srh-70, kpc-1, C05E4.12, F47E1.4, C17H11.4, Y48G10A.1, Y39G10AR.16, algn-11, mboa-3, F56C4.1, F56D6.14, mps-1, pkc-3, T28F4.4, T03D8.6, nhj-1, msrp-1, mapk-15, F20E11.7, D1022.4, lpd-2, zig-11,
M57.3, K07C11.10, Y19D10A.16, flp-26, T23F11.4, Y38A10A.11, fubl-1, hrg-1, enu-3.6, str-138, F31E3.6, Y39B6A.25, flp-15, T12A7.6, math-10, stip-1, Y14H12A.2, wrt-8, mms-19, zipt-17, clec-119, sap-140, K03B8.14, F55H12.7, K09E9.7,
gfi-1, str-123, tram-1, aagr-4, ttbk-4, C06B3.6, R10E4.9, nuaf-6, T26H5.10, pitr-1, nlp-27, ZK899.5, K06A4.6, nlp-55, ZK1307.3, mdt-22, lin-40, F09C12.8, Y54G2A.12, unc-98, sup-46, mut-16, rga-2, Y57A10A.2, F26F12.3,
ccdc-47, nhr-135, glp-4, linc-29, K02G10.5, phf-10, mct-4, srz-6, spp-25, fkb-5, Y87G2A.1, C45B2.3, D1081.5, srh-304, F12A10.1, serp-1.2, C54C6.11, pals-9, Y53G8AL.3, wshc-5, ZK632.12, sru-45, ugt-7, mak-2, F14B8.4,
F33H2.6, Y17G9B.8, F56D6.8, F54H12.7, fbxa-56, rpac-40, rif-1.1, F43C9.2, srt-41, C24H12.8, tag-10, rotr-1, cacn-1, 21ur-15312, Y39A3A.3, Y70C5A.2, Y116A8A.2, meg-1, M04D8.7, srh-252, mpc-1, cyp-33E3, K09G1.3, rnp-4, cal-1,
chk-2, bus-6, plpp-1.3, nstp-1, tli-1, clec-172, Y57G11C.1143, fum-1, npp-11, pig-1, K12D12.4, C48B4.8, alg-1, B0511.12, noah-1, F47B10.6, memi-2, F38E11.9, K12B6.4, Y50E8A.12, R05G6.4, F08F8.9, C07G1.6, cpg-9, Y9D1A.2,
Y48G1C.12, nuaf-3, Y47H9A.1, hsp-17, W04E12.5, F31E8.1, gtnt-40, T02G5.14, cdh-4, C54C6.7, cror-1, ZK1067.4, chil-13, tag-97, D1007.10, T03F6.10, tir-1, grd-15, Y59E9AL.5, H12I13.2, Y70C5C.1, ptr-5, Y54G2A.15, T25B6.6, Y75B8A.34,
T19C9.8, grl-14, srw-95, npr-12, lmd-3, ZC262.1, srg-28, irld-5, F22H10.6, irk-1, sup-18, str-89, trap-4, fipr-13, catp-6, unc-61, wrb-1, npr-19, srd-8, osm-9, C16A3.6, W05H12.2, H12I19.8, ZC581.2, best-6,
elf-1, ceh-63, str-149, dbn-1, marb-1, F47B8.10, DY3.8, cyp-31A5, ogdh-2, nhr-79, dut-1, ZC196.5, stdh-3, C50E3.12, gmd-2, pals-19, Y39H10A.1, T26C11.3, tag-191, srd-53, tsp-7, trx-4, nhr-78, ZC101.1, drr-2,
F21D12.2, Y39A1A.10, Y105C5A.24, JC8.16, srh-52, pole-4, B0207.5, far-5, trcs-1, ept-1, ZK512.8, snf-9, M05D6.5, ech-5, K03H9.3, T19C3.3, F23C8.13, Y49E10.27, C14E2.3, C36E8.6, col-74, F07B10.7, msra-1, srz-70, clec-82,
K09C6.6, copb-1, hpo-25, phdh-1, M05B5.1, irld-34, fbxc-15, Y60A3A.24, C32E8.12, arf-1, Y46C8AL.11, R04F11.2, cpg-18, nhx-1, Y4C6A.4, haf-2, Y116A8C.465, pisy-1, nhr-267, irld-43, H09F14.1, B0524.6, Y59C2A.1, T22B11.3, F11A1.2,
kxd-1, chil-1, famh-136, asp-14, nlp-30, nhr-214, C48D1.1, fbxb-92, dbd-17, T16G1.9, C53A5.16, nekl-1, B0205.12, fbxb-106, aat-5, blos-7, gsa-1, mat-3, sdc-2, fbxc-43, pcn-1, apy-1, fbxc-1, clec-42, dnj-30,
Y39B6A.5, W09C2.8, tsp-2, srw-38, dyf-4, Y51A2B.4, nas-5, maea-1, gcy-14, nep-7, aptf-1, lyst-1, nssp-44, M142.8, Y75B8A.8, C01A2.2, T16H12.3, T13C2.3, nyn-1, fbxa-210, W06H8.6, C02F5.10, C31B8.12, fdx-2, Y76G2A.2,
sups-1, F32B5.1, str-32, F54G2.2, Y18H1A.11, tmem-231, ZK1098.3, C36A4.4, Y17G9B.4, tba-2, chil-8, hrg-9, aldo-1, mtm-1, gon-1, B0280.17, F21A9.2, col-87, ZK1037.6, mrp-3, W10G6.6, smgl-1, C03B1.2, ftn-1, F09G2.2,
srt-18, C44B7.7, dnj-10, H23N18.5, Y57G7A.11, C39D10.5, met-1, F14F7.5, C41C4.9, oac-9, C17F4.2, srsx-31, spp-30, Y57A10C.11, ZK353.3, 21ur-14652, idpp-7, C17B7.12, lido-4, fbxa-104, srb-17, pbo-5, B0294.3, cfh-1, aqp-11,
bus-24, lev-1, ZK228.10, famk-1, str-243, srg-55, dnc-3, hil-2, slc-17.8, ferl-1, F17B5.10, ncx-8, Y55F3AR.2, mam-3, srh-16, srsy-1, F31E3.12, F49F1.10, W06G6.15, C55A1.11, map-2, srx-119, col-98, unc-50, F14H12.3,
T26E4.18, ZK1240.6, F33H12.7, bath-5, R05C11.4, asp-7, ZK546.19, nssp-63, zhp-1, bra-1, emr-1, smgl-2, F53E10.3, din-1, C55B7.3, nspg-10, F49E8.6, smp-1, srh-79, F28C10.1, M05B5.7, F54E2.4, glf-1, ndub-10, C39E9.7,
Y67D8B.2, trpa-1, F07E5.4, C46C2.6, sel-8, Y62H9A.13, JC8.4, ent-4, mpst-5, nlp-2, M03B6.4, srlf-15, B0403.5, phat-1, T19D7.5, memi-3, F28H1.4, ptp-4A2, eef-1A.1, F31A3.3, C39D10.8, Y62H9A.2, Y113G7B.27, R05F9.7, chil-12,
anmt-1, R04A9.9, kin-21, gtnt-27, F54C9.9, ceh-87, C16D2.1, nhr-226, C10E2.5, nlp-66, ugt-59, clec-33, K07A1.13, K07A1.3, srbc-22, fkb-2, twk-13, dmsr-13, srz-61, str-97, acr-8, C16C8.21, Y102A5C.36, R02D5.4, glb-11,
K08D8.12, T22B2.1, M01E5.3, chch-3, glb-19, xpg-1, K10D3.4, F11D11.4, Y64G10A.10, pin-2, T26H10.2, col-52, Y69A2AR.16, pqn-53, nhr-221, T20D4.4, F57B9.8, C47F8.3, K04A8.3, K10G6.5, glb-13, ppfr-2, AH9.3, npr-31, T22C1.6,
eme-1, C32D5.11, K03B8.11, aps-2, unc-43, srt-2, tag-244, F23A7.4, spe-21, grsp-1, ksr-2, sri-54, col-81, Y53C12A.6, ZK381.58, F21C10.11, best-13, sra-35, efsc-1, Y48G8AL.7, T10B5.2, R07E5.11, clec-17, sbt-1, nlp-21,
ugt-13, nssp-11, T28B8.1, daf-7, mpk-2, F13A7.7, Y73B3A.3, kin-23, stau-1, metl-1, F44E2.3, trul-1, F35E2.8, rpl-6, nlp-68, F44E5.5, str-168, F55F10.1, ttbk-8.2, ZK1248.20, nsun-1, ZK353.5, smex-2, ttr-13, T11B7.2,
amx-3, mfap-1, Y65A5A.1, clec-123, K12H6.6, wbp-11, F55G1.15, fbxc-36, vms-1, unk-1, sul-3, clec-131, cle-1, C02F4.5, isp-1, clec-56, sru-15, nhr-153, abu-12, Y48G1BL.5, sru-23, tns-1, R05A10.7, vet-2, Y51B9A.7,
Y40C7B.3, dac-1, tkr-3, Y82E9BR.9, F23F1.5, sru-7, spp-19, Y49A10A.2, B0310.1, C08F8.13, ZK131.11, B0348.2, mans-4, sru-44, mmcm-1, srh-120, ZK380.5, gakh-1, clec-87, pps-1, spp-3, nhr-274, ntl-3, F44G4.3, F56C3.5,
irld-67, Y37H2A.13, T08D2.5, hda-4, hot-7, T24D5.4, sri-24, F25H5.2, F20G2.5, mex-3, rbm-12, F20G4.2, fah-1, ddl-3, spd-2, sra-2, dpr-1, spp-20, kca-1, egg-4, ZK616.61, pqn-88, dbt-1, F46A8.3, T22D1.8,
msp-51, F54C8.1, F41H8.2, pqn-78, srz-99, ZC239.20, C24H12.6, R12C12.6, pho-9, smi-1, C29F9.9, F07E5.8, F52E1.5, ipla-7, C49C3.21, F53B7.4, nhr-68, ubh-3, rict-1, his-42, srpa-72, F47B7.6, rbmx-2, tin-44, strt-7,
nac-2, F28A10.8, Y62E10A.13, T23D8.3, uba-5, unc-51, srd-72, nhr-12, C50F2.1, cip-2A, Y47G6A.29, nas-23, srw-7, H31G24.1, hsf-2, glb-29, fbxa-23, cpna-1, coq-8, clec-173, ndx-1, nssp-60, C02E7.6, F56A11.7, clec-47,
T24D5.5, F28B4.4, pdl-1, tor-1, math-41, Y67A10A.2, gtnt-49, str-254, asp-4, srh-295, egl-46, lev-10, cey-3, ldb-1, lin-5, ctsa-1.2, cwp-4, F37H8.5, C53C7.3, nlp-5, Y39A3B.1, aly-2, cest-4, F40F12.9, F17B5.1,
zig-9, pssy-2, Y45F10D.16, K08E4.2, nhr-172, grl-29, ncs-6, C09B9.85, F15A4.2, F54G2.1, sucg-1, srx-53, yars-1, C05C8.5, F19F10.1, wee-1.1, math-2, C55B6.4, F19C6.2, C54F6.16, ptr-18, F22H10.3, C06C3.3, ceh-14, fbxb-48,
clec-266, pmp-5, rev-1, T12B5.15, T26G10.4, Y43F8B.11, T18D3.5, H04D03.4, H10E21.1, F26G5.1, F55C9.6, cdk-2, C47B2.9, cox-5A, F42H10.6, kin-2, F25B4.7, mrpl-54, VM106R.1, F40A3.3, F43C11.8, rpom-1, Y32F6A.5, mbr-1, prmt-5,
dct-12, Y55F3C.4, bbs-5, W03A5.2, hrg-14, twk-1, gtnt-44, tig-3, C12D5.9, grsp-2, pkal-1, pri-1, srz-31, ttbk-2.1, cest-15, fbxc-44, nhr-98, srw-26, eif-3.F, sri-70, col-65, C41D11.9, rpl-13, acdh-8, srj-22,
C26D10.6, fhip-1, uba-1, fbxa-131, sri-13, gtnt-2, mlt-7, C09G9.1, T06D8.10, C29E4.10, mob-3, C16C8.14, Y8A9A.2, irld-53, F59C12.3, ric-4, dpy-1, W05H7.2, W02D7.5, dop-6, hpk-1, fbxc-23, Y43F8B.25, zipt-11, efl-1,
eif-1, ser-4, F36H2.5, mec-10, tsp-19, srsx-38, VY35H6BL.2, dpy-14, srh-195, F54B3.2, nhr-46, T04F8.3, R06B10.7, dhs-12, nhr-26, mip-2, nas-20, BAH-4, wrk-1, arrd-20, dct-15, rpb-8, clec-66, T25G3.1, prps-1,
srh-5, W02B12.16, glb-10, Y57A10B.2, Y22D7AR.6, pid-1, ola-1, F46F11.1, K03D7.9, msp-57, btb-10, srg-23, C45H4.18, nssp-8, exc-12, Y46D2A.1, nas-18, mdt-6, samt-1, F36H5.10, M03C11.3, srx-23, Y57E12AR.1, C04G2.10, nucl-1,
Y56A3A.28, R13A5.11, srxa-19, C09B9.2, T24G10.2, sre-3, C04F5.9, ZK1098.9, abhd-3.1, rga-4, gsp-4, M02F4.3, Y37E11AM.3, C08F11.1, C24A8.5, tag-18, spe-46, tbcd-1, npr-4, dock-11, nhr-215, srd-65, fbp-1, best-12, ZK84.4,
F21D9.2, shw-1, pgp-3, ZC247.1, T21H3.5, cpb-3, F48E8.2, C09H10.9, T28C12.6, C52B9.8, Y17G7B.18, ZK930.4, C08F1.11, C49C8.6, C32D5.14, nanp-1, dpl-1, Y97E10AR.8, cec-3, Y45F10B.15, rbg-3, C43D7.4, gst-16, srg-19, prx-14,
F13H10.6, M01H9.4, rad-50, C25H3.14, T28B8.4, C44C10.15, srg-31, nhr-152, abf-1, pqn-37, Y73F8A.36, anr-11, csk-1, nssp-78, ugt-47, sly-1, Y38C1AA.1, aakg-3, Y105C5A.1285, ncx-9, T21B6.3, lido-17, F42G8.8, ZK1307.9, T11F9.14,
W06A7.2, chp-1, dmsr-5, srw-3, C15F1.2, srx-59, R05A10.5, T23F6.2, K08B5.2, clec-229, C55A1.7, R102.4, nhr-162, R02D5.8, F46B3.8, rad-54.B, dpy-3, dnj-23, F41C6.7, F14D2.7, nefr-1, F26C11.1, T28A8.5, bath-1, C25F9.4,
rnp-1, nhr-52, pes-5, C36B1.14, cest-26, C17G10.7, nhr-203, fil-2, F49E11.2, ccep-290, gtsf-1, ndc-80, mltn-13, C27F2.10, tyr-6, F16F9.4, C07E3.9, lsy-27, Y108G3AL.2, duo-2, alr-1, srh-31, D2007.2, pcca-1, Y66C5A.1,
F57B1.1, str-76, F53F8.5, lin-29, letm-1, seb-3, F37A4.4, CE7X_3.1, F26F12.5, smg-8, gfat-2, W04E12.2, F46B6.9, clp-1, akt-2, fbxa-8, ythc-2, snap-29, vha-5, clec-20, K07A12.8, C04A11.5, ogdh-1, clec-90, R10E11.6,
F29A7.3, sru-6, pid-2, Y106G6A.4, kup-1, srz-9, mct-2, gcy-9, rmif-2, mis-12, hsp-16.41, dpy-8, F16C3.1, clec-242, dpy-31, ZC190.9, ced-2, srj-9, T05A8.8, pigq-1, lgc-46, sru-16, C35B1.8, par-1, nsph-1.1,
F53G2.3, C23H3.9, aex-4, nep-26, Y73F8A.14, B0353.1, ugt-25, C34B4.4, tbc-10, C15C8.7, zwl-1, abf-6, C52G5.3, chil-6, ttr-40, srt-32, F49E12.10, C39B5.5, C51E3.9, srg-56, Y54G2A.21, Y97E10AR.2, C01G10.14, trm-61A, Y47D3A.14,
gtnt-13, clpr-3, vep-1, Y39A1A.3, R13D11.1, ero-1, C47E8.3, F44E7.7, twk-40, arx-3, pgs-1, acl-5, T02D1.4, ZK673.11, nrde-2, fbxa-171, Y39A1A.20, tag-307, R144.13, helq-1, nhr-55, rhgf-3, pqn-62, F35D11.4, F55A3.6,
F34D10.9, F10C1.3, Y71H2AM.11, srxa-2, T25D3.4, W03B1.5, ints-4, mpst-4, fce-1, C52E4.7, nuo-3, F40A3.6, old-2, srsx-36, parg-1, arx-7, memb-2, M04B2.4, clec-41, bra-2, nyn-3, T21C9.11, B0302.2, C45G9.8, K04A8.1,
Y18D10A.4, T04A8.8, cogc-1, cct-8, klo-2, B0212.3, twk-23, B0303.14, C03H5.9, best-19, che-1, dhs-6, W08F4.5, mltn-8, R09A8.1, sra-25, Y56A3A.16, kbrl-1, F08H9.2, srx-67, asah-2, K10H10.7, F25B3.4, W10G11.2, F31F4.11,
F45C12.9, tam-1, nfi-1, Y54G11A.14, lias-1, srb-5, sdz-19, F10A3.11, K10H10.5, F15H10.7, clc-8, srh-88, gss-1, M79.2, nhr-225, rft-1, dct-9, F07E5.7, oac-60, Y48G1C.11, ric-19, W08F4.11, F36H1.12, copa-1, dod-22,
sdz-36, F58E2.5, ncx-6, F26E4.4, F40H6.6, noca-1, W09G3.6, F32B5.3, ugt-58, oac-48, klp-4, flp-16, F40G9.5, lro-1, glct-4, T01B10.5, Y69A2AL.2, clc-5, pqn-96, srx-54, Y43E12A.2, Y92H12BL.4, T05H10.8, F34D10.4, T28A11.22,
str-14, oac-54, C10C6.7, H04M03.3, K01A2.3, R01E6.5, mrp-5, txt-19, mcm-3, irld-65, F15G9.5, C18C4.5, nhr-116, nlp-28, ZK1320.9, rig-6, bath-21, cal-3, wht-1, pnn-1, 21ur-12508, F25D1.5, mdss-1, alg-5, C33E10.8,
Y53F4B.20, abt-2, C17H12.12, clec-257, emb-1, B0524.2, unc-54, C03B8.2, spig-12, fbxa-165, C15F1.8, cic-1, K01D12.15, F14H3.9, ndx-2, B0564.6, Y9D1A.1, dpy-27, F26F2.2, cla-1, srj-49, Y71F9AR.4, R08E5.4, Y73B6BL.288, oac-58,
ttm-5, T03E6.2, T25B6.4, his-67, col-171, F49H12.3, K08D9.4, spig-11, aakb-1, srx-122, mrpl-18, wdr-5.3, ceh-85, phat-8, fbxb-50, str-102, AC3.5, nas-22, grl-4, spch-2, T03G6.1, T04B2.8, taf-8, haly-1, nep-22,
sru-29, dmsr-14, C03B1.7, amx-2, tom-1, misc-1, W08F4.3, phf-30, pyc-1, nhr-227, chpf-2, K04F10.3, W10C8.4, Y57A10C.8, C09H5.1, nstp-8, rme-2, efk-1, Y73C8C.3, C15B12.4, C01G12.16, F20C5.5, pho-12, best-25, srh-231,
clc-12, K10H10.6, B0035.3, T16A1.5, srh-258, cdka-1, F31B9.3, F35B3.7, clc-10, T27A10.6, Y105C5B.8, gba-1, aqp-3, C28F5.1, gsp-1, tra-1, cdc-50.B, cyl-1, ufd-2, nuo-2, fbxb-91, T05F1.15, C13A2.9, cup-15, F35E8.7,
F59A2.2, fog-1, degt-1, ZK1248.5, rnf-5, F40F4.7, Y71G12B.28, K10C9.9, dpm-3, tag-89, fbxa-182, clec-64, acr-5, Y47G6A.33, srt-64, wars-1, E02H4.7, mab-10, C23H4.6, ints-8, F22G12.8, C31H2.4, lron-14, clec-147, B0272.3,
srh-308, max-1, ttr-23, cdk-7, ZK1251.3, cyp-29A3, scl-18, K02E10.6, Y106G6G.1, madf-6, clec-156, srz-63, F44G4.7, 21ur-14916, pde-4, htt-1, M117.1, C41D11.4, spp-9, C08F8.3, sru-36, F35H12.5, W04G3.11, C07B5.6, K06H7.1,
srlf-29, moma-1, F19B10.2, cnp-3, F19C7.3, C09B8.8, lpd-7, Y73B3A.1, lgc-23, F46F5.1, F20B6.7, srh-298, nos-2, srt-9, enu-3.3, tsp-9, ate-1, F09E10.6, eri-3, gly-13, sru-18, cyp-29A2, R05G6.10, C47C12.2, perm-5,
C36E6.2, F41E7.9, fkh-10, ttr-50, Y42H9B.3, acc-3, F57C2.4, F52F12.9, txt-18, pat-4, kqt-2, C18F10.9, C35B1.4, C04E12.6, lgg-2, F16A11.1, T23E1.1, C28D4.7, F53B3.6, Y54G2A.26, E03H12.9, F56A4.6, C29A12.22, ZK822.9, F16C3.3,
folr-1, unc-64, rnp-2, cyn-5, nas-21, hphd-1, F40F8.4, Y105C5A.1273, cisd-1, H04M03.11, ZK849.1, snpc-1.4, snr-4, Y39A3B.7, ins-9, srh-229, ZC477.10, irld-16, fbxa-79, ZK622.4, Y46G5A.28, F23A7.3, cepr-104.1, srx-16, T06C10.3,
F44B9.5, F22B5.5, nphp-2, Y48G1BM.7, Y41D4B.17, K10H10.13, F36F12.4, Y19D10A.17, T05A8.2, Y7A5A.9, serr-1, pud-2.2, ZK993.2, K08D8.5, cysl-2, ccnk-1, W03A5.1, F22B3.10, Y51H7C.3, F01D4.5, cbl-1, afmd-2, xrn-2, tgs-1, T20F10.2,
math-48, T22C1.11, H14A12.3, C48B4.3, skr-4, Y22D7AL.1, H06H21.8, pkc-1, F20C5.7, tbc-1, R07C12.3, C15B12.8, F58E6.8, T09B4.4, ins-25, str-174, sdpn-1, dnj-3, cyp-33C2, nssp-57, R10E8.1, anmt-3, ipla-2, brc-1, bath-2,
hmp-1, Y7A5A.13, W02H5.16, ZK688.7, Y39E4A.1, F53E10.6, ntc-1, sre-23, itr-1, F38B6.6, Y39F10C.1, C15C6.1, Y26G10.6, Y32G9A.2, F14D2.8, C14A4.13, cnc-6, cylc-1, nap-1, C05C12.5, F19D8.2, cpg-19, ZK218.8, F35E2.5, bath-38,
affl-2, fbxa-72, ncx-10, sra-11, T06H11.5, him-3, srz-62, ulp-3, F21H7.2, hpo-15, ned-8, F25E5.9, madd-2, Y81B9A.4, Y14H12A.1, Y73E7A.3, nas-28, cey-4, inso-1, ZK418.6, sesn-1, ltd-1, pitr-6, C03D6.1, clec-4,
C01G12.3, Y66D12A.21, W09C3.7, hrpf-1, dph-7, ptr-9, hum-7, C16C8.20, sri-77, B0244.5, him-14, Y54C5A.1, R11D1.3, C27A2.12, ubc-1, F41H8.1, nse-4, arx-1, T10E9.4, pbs-3, C47E8.4, hint-1, pmp-2, tbc-11, abu-10,
ttc-36, Y37E11AL.4, R02F11.3, T04A8.18, nse-1, R09D1.14, F27C1.2, Y48G8AL.15, ceh-27, T13F2.6, C54E4.4, F09C6.14, gst-29, gcy-11, hlh-14, Y39F10A.3, nhr-82, srx-29, Y57G11C.51, btb-19, F46C8.3, clec-175, ZC53.1, glb-17, sftb-6,
adss-1, T16G1.13, ztf-8, R144.12, W03G9.10, hsp-12.6, vhp-1, cyp-34A8, F40H6.5, ver-1, mxl-3, madd-3, C01G6.9, T23F6.3, F45E10.2, sre-39, pik-1, dohh-1, K07E3.9, C04F12.7, C08E8.5, Y7A9A.1, F44E5.4, glc-2, ptrg-1,
Y54G11A.4, T04G9.4, mctp-1, ZK1055.7, T23G5.3, sqd-1, W06D11.3, vps-32.2, K08D8.7, ZK858.8, srh-251, nas-19, egl-38, Y41E3.461, ztf-22, algn-14, taf-9, srsx-39, F09E5.3, ckr-1, dmd-8, cdgs-1, dhs-25, F13B6.1, srw-62,
B0001.8, B0507.7, mbd-2, srw-12, hlh-26, T03G11.10, mtd-1, R07E3.7, cyn-9, T12G3.2, ceh-20, mam-7, C32F10.4, taf-7.1, gkow-1, F35C8.8, srz-90, F26A3.1, sri-60, Y37E11B.7, odr-3, trxr-2, ins-15, srlf-36, Y110A2AL.10,
Y25C1A.8, nhr-277, npr-21, Y113G7B.12, pals-39, nhr-91, F35E8.4, K12B6.9, pitr-3, W04G3.7, acs-24, erd-2.1, C06G1.1, gplb-1, F36D1.12, nhr-275, gstk-2, nrsn-1, F46B3.9, math-39, C42D4.18, F54E2.5, F43E2.9, Y53F4B.12, mdh-1,
Y8A9A.3, zig-13, catp-4, F09F7.6, exc-15, F58H1.6, C36C5.15, Y37E11AL.12, hsp-110, R08D7.7, mrps-30, C01A2.6, clec-48, F54B11.5, dpy-21, Y92H12BL.1, hpo-37, sax-3, R13H4.2, mett-10, phkg-1, pnc-1, F20D6.12, nspg-11, nhr-176,
ebax-1, glb-20, Y55F3C.10, Y38A10A.2, oac-42, K12C11.6, pgp-10, mai-1, bar-1, srj-13, arrd-18, T15D6.5, dhhc-6, fbxa-94, T20F7.3, pash-1, C13F10.5, M70.1, arrd-2, swt-6, Y66D12A.19, elo-6, rexd-1, Y94H6A.2, sca-1,
ttr-17, srg-26, F41G3.5, K04E7.1, ekl-1, vha-12, sdc-3, ctsa-4.2, C54D10.3, tln-1, M04D8.4, C37C3.9, Y61A9LA.7, amn-1, asm-1, C32A9.1, hst-2, srz-102, chd-1, K03D3.5, csp-1, arl-13, Y105E8A.11, F07F6.7, B0454.8,
bus-8, ZK546.5, R12C12.4, glrx-5, puf-8, nep-23, srh-10, tppp-1, C13C4.7, gtnt-50, F55C9.5, F36F2.1, C04C3.14, T24C12.1, M03E7.2, T28F12.1, F58F6.6, sshk-1, rib-2, R12C12.7, lips-2, F56A11.6, ZC449.4, sru-25, ZK355.8,
K08C7.1, rpt-2, W02B8.1, ucr-2.1, Y53C12B.7, srj-7, dsbn-1, C33G3.6, unc-13, rpl-4, ZK1055.2, T06D8.2, F20D6.9, clec-59, pno-1, T24C4.3, gldi-7, Y105C5A.12, C09F5.1, C23G10.11, F46G10.4, C11G10.2, ran-5, ZK1053.7, bath-25,
F32G8.2, srx-85, F15G9.3, apl-1, egg-2, F02C9.2, cyp-31A3, K02A2.5, Y39B6A.43, zipt-7.2, C29F5.8, lsm-5, C37A2.8, eri-1, unc-8, fau-1, dgn-2, fbxb-51, B0393.8, T10C6.2, R09E10.2, ugt-55, Y39B6A.29, B0361.3, F47B8.1,
txt-17, C26F1.3, W10G11.17, ndub-7, Y111B2A.2, F27E5.3, T24A6.17, ttll-12, scd-1, W06D11.2, ZK1307.4, B0228.9, fipr-10, irld-15, F36D3.8, K06A9.2, srh-2, srv-12, slc-9B.2, srh-208, K08E7.8, Y40H7A.2, nssp-90, rdy-2, F56H1.3,
srw-87, srh-233, F14E5.2, ztf-9, idpa-1, C55C3.1, sftd-3, nspd-3, F57B1.6, gtnt-31, C09F5.3, flp-21, fmo-1, twk-14, fbxc-27, pcyt-2.2, his-35, eif-2gamma, nep-10, mans-3, nhr-119, srb-9, F13D12.8, vsra-1, dhhc-11,
immt-1, exh-1, str-180, W04H10.6, C52E4.12, mxl-2, W09G12.10, arl-5, gcy-18, tctn-1, pals-15, F35D2.2, str-153, F17A2.4, F35G2.3, C24H12.7, F10D11.2, nhr-175, C33D9.8, B0403.6, F07C4.6, C03B1.1, ZK105.11, flh-3, C08E8.4,
eri-5, sec-24.2, M03C11.9, lpd-9, egl-15, src-1, mig-21, twk-28, srx-98, unc-57, col-130, lin-26, F55A11.1, rbm-22, duo-3, F52A8.1, F25H9.7, F29B9.1, ndk-1, nssp-18, srh-130, rpb-11, twk-26, C53D6.8, C28G1.6,
fre-1, C28F5.4, ZK809.9, F48G7.10, lin-10, F16C3.4, F26E4.2, unc-36, sri-39, Y19D10A.6, K08E4.3, rplp-0, eif-3.I, usp-50, T26E3.10, Y43F8B.20, 21ur-15540, F33D4.4, gasr-8, nep-4, cnc-7, uev-3, T13H5.8, nssp-40, F44E7.3,
gtnt-19, lpd-3, C24D10.6, Y119D3B.21, mls-2, fut-1, nhr-150, lmd-5, nssp-67, glb-9, F09C6.3, str-61, F23D12.10, erm-1, dli-1, phka-1, R07G3.7, pnpt-1, T02G5.15, T05A7.7, M163.10, ceh-31, Y49F6B.9, egl-10, F53B1.8,
ssu-2, F47G4.4, F58A6.5, C32H11.4, his-33, rlbp-1, T15B7.17, F18H3.1, nlp-119, F48A9.1, hrg-10, T01C3.2, F09D12.2, ncx-1, cyp-13A1, mans-2, clec-216, tag-278, W03D8.9, Y49F6B.14, F58D2.4, gei-13, F35D2.6, K01C8.2, T26G10.3,
kel-10, ttr-5, nhr-266, E03H4.3, Y52B11A.10, Y15E3A.5, srw-14, cyp-33C1, nhr-67, tos-1, sem-2, erh-1, str-233, pqm-1, somi-1, T12F5.2, srw-100, Y73F8A.13, acp-7, clec-44, F57G12.2, srx-14, Y40H4A.2, nssp-13, srbc-10,
col-75, imb-2, fbxb-111, Y46D2A.2, gst-35, Y37D8A.19, flp-32, spp-11, unc-68, F17C11.6, Y116A8C.38, rpn-1, pold-1, F28C1.1, eak-4, T04A11.1, his-70, Y71H2AM.12, F52B5.7, D1065.3, F53G2.8, str-204, C44C10.9, Y48D7A.1, sss-2,
W08A12.2, ugt-51, Y18H1A.8, C17C3.5, Y73F8A.35, let-19, gpd-2, math-31, srg-58, ptr-6, clec-205, C06A1.3, syx-17, F16H6.6, cyp-35B3, C26F1.1, ZC328.5, inft-2, srx-74, unc-77, F41C3.2, ptr-3, trm-1, unc-15, T12E12.6,
C16B8.2, AC8.10, klp-19, F08G12.5, spia-1, xdh-1, mes-6, clec-149, C54C8.3, F22E5.9, alh-5, Y45F10D.7, EGAP9.3, T28A11.4, F23H12.5, hyl-2, Y9C12A.1, F16G10.10, ztf-7, mtre-1, Y116F11B.11, gadr-4, C34F11.2, F08F8.10, Y54G2A.49,
ebp-2, cyp-31A2, K02D3.1, T25B9.3, tag-290, C17F3.1, dao-5, srm-3, fipr-22, F58D5.3, npp-5, spas-1, Y68A4A.10, srz-24, srd-20, ZK180.6, add-1, R02D5.9, F56A4.12, H20J04.9, K08H10.6, bath-44, K01A6.4, mlck-1, K02E11.7,
T21B4.15, col-55, str-182, C06E1.7, cut-6, nhr-177, mppa-1, fbxa-133, moc-5, W04B5.2, F40G9.7, aexr-1, Y51B9A.5, F36H9.1, fbxa-63, H32K16.2, C14A4.6, nspe-2, T06F4.3, aptf-2, pdi-3, spo-11, Y6E2A.4, ZC513.1, pcp-5,
cdc-48.3, Y22D7AL.13, phf-14, Y59C2A.2, Y58A7A.1, Y54G11A.2, cyp-33C11, F28B3.1, Y116A8C.19, pes-9, 21ur-15455, grd-13, skat-1, abtm-1, F08G12.11, ZC434.3, F35E2.1, M176.10, irld-14, ttr-46, Y37E11B.9, kola-4, pqn-48, hrde-4, Y71A12B.25,
Y73B3A.13, acd-2, Y44A6C.1, T22D1.5, dhs-18, smc-6, sdz-18, M01G12.10, F42G4.6, mab-5, ctf-8, K09C6.9, nhr-238, apa-2, shw-3, fbxb-88, R05D3.8, glna-1, pud-3, set-6, F58G1.2, Y17D7B.3, sma-3, Y71F9AR.2, heh-1,
C45B11.2, ZC449.7, irg-1, C01G10.5, micu-1, srh-87, pola-1, Y71F9AL.2, fbxa-199, ugt-23, nhr-273, T10C6.16, T01E8.1, Y22F5A.11, dhs-11, ztf-23, ceh-54, D2007.3, pgph-3, F21A3.11, epn-1, ddl-1, srsx-3, Y71H2B.4, C52G5.2,
C03A3.3, Y106G6D.3, T10B5.3, C56E10.3, srv-30, B0041.1, Y53G8AR.8, M01G5.1, rgs-8.2, M70.2, T05C1.2, ada-2, C28H8.5, K12G11.6, dbl-1, sto-5, Y48G1BR.1, srw-1, srt-54, Y57G11C.14, pdzd-8, nhr-262, Y1B5A.1, Y38F1A.8, nssp-79,
lips-1, fipr-7, F59A1.15, K02C4.2, nas-30, ceh-37, cye-1, Y82E9BL.6, B0285.6, frpr-12, cuc-1, num-1, F10C2.7, toca-2, srz-13, snpc-1.3, fbxb-21, Y57G11C.33, C29F7.1, C07D8.5, R07D5.2, Y71G12B.38, npr-7, rho-1, spg-7
